HOXC6 (homeobox C6)
Homo sapiens, ChEA3 tissue library, hematopoietic

Content: genes co-expressed with the factor in samples of this tissue

Co-expressed genes (300):
HAUS8P1, NDUFA5P6, RP11-512N21.1, NEUROD4, RP11-11L12.2, RP11-51E20.1, FRMD7, MTND3P19, RP11-20P5.2, U82670.9, CTC-559E9.2, CRYBB2P1, RP11-358N4.6, TRNT1, RP11-480O10.2, RBMY1HP, RPL12P43, RP11-345K9.3, MTCO3P2, NRAP, RP3-525L6.2, RP11-561O4.1, ATP8B3, TATDN2P3, UBL3,
LGALS17A, ARHGAP10, RP11-550C4.4, SHBG, TAMM41, RP11-33E15.1, RP11-118B18.3, DCTN1, SPINK5, SREK1IP1, KERA, RP3-461F17.3, PRAF2, MUSK, SUCLA2P3, PSMC1P12, KRABD5, CRYBB2, HEY2, HOXC8, CSNK2A1, SUB1P3, RP11-72H11.1, PRR13P5, HAUS1P1,
GPX8, PRRT3, GREM1, HOXC5, SLC16A11, KRTAP6-3, FAM90A24, MACROD1, HOXC4, PPIG, UNC5B, BCL10, VAX2, SNX19, MRPL21, HOXD8, SYNPO2, RP11-834C11.12, MYO1B, SNX19P3, ANTXR1, MXRA7, DKK1, EDNRA, PFN2,
DDR2, RP11-160N1.8, BRINP1, MAML1, CCND1, ZNF157, PCTP, RPS26P13, ZRANB3, NBPF25P, ELL3, CHST3, SCARF2, TPM1, CTD-2122P11.1, DPYSL4, ITGA11, PDGFRB, BGN, TBX2, TEAD1, PARVA, IGFBP5, SNX7, FAM167A,
HOXD4, TBX3, CBLN1, SLITRK2, RGS4, DNM1P47, FRMPD3, ANK2, ARHGEF25, PRSS42P, AC026248.1, HOXC10, FSTL1, TWIST1, C14orf132, RBFOX2, PRSS12, RP11-26H16.1, COL4A2, MAB21L2, AC009336.19, EFEMP2, POPDC3, LURAP1L, PHYHIPL,
KIAA1549, FOXD1, IGFBP3, SHC3, FNDC4, CCN1, RGMB, FAP, CH17-140K24.5, BTN3A1, MAP1B, HAND2, FERMT2, RGS5, CGN, ELOBP2, DDC, HOXC9, SPOCK1, DPT, UCHL1, CALD1, STMN2, MARCHF11, NRCAM,
PHOX2A, MAB21L1, NMNAT2, VEGFC, RP11-58E21.1, ELAVL4, PDLIM4, TRIM67, THY1, GAPDHP69, COL12A1, FAM163B, HOXD9, INA, TLX2, MYCN, TAGLN3, TFAP2B, NCS1, MAP2, SPARC, PCDHB6, CNTFR, THBS2, POSTN,
KRTAP1-5, NEFL, HMX1, ALDH1L2, GAP43, PTPN21, PRSS23, PRPH, TH, GULP1, HRH3, SLC18A3, ACTA2, KIF5C, SRRM3, PHF21B, RP11-66N5.2, CPLX2, PCDH18, EVA1A, FAIM2, CLMP, SERPINH1, MEX3A, SNAP91,
PCDHA8, HSPA12A, ADAMTS1, CLVS2, L1CAM, VIP, NEFM, SFRP1, RIMS4, LOXL2, CDK5R2, INSM2, NUAK1, SCG2, LPAR1, AC093838.4, LUM, PCDHB4, ENAH, CRABP2, OLFML3, TUB, LOX, CHGA, LMOD1,
AC009014.3, PCOLCE, GNAO1, TMEM198, ADAM12, AC009120.3, CHRM2, ODAM, PPP1R3C, PRRX2, OLFM2, NSG2, ADAMTS19, NTM, PTN, FKBP10, KIF21A, GPR50, ARL2, CDH11, ADAMTS9, CAMSAP2, FNDC1, ZNF623, B4GALNT1,
TUBB3, UNC5C, AMOTL2, ST8SIA2, EXT1, UPK1B, CCDC89, TPBGL, COL4A1, PLPPR4, STC2, RND3, BRD9, SYN2, MTUS1, GNG12, TCAF1, COL1A2, YWHAZP7, INPP4A, PLPPR5, SDC2, KCTD16, EPB41L1, ITGBL1,
PTX3, ESM1, RP11-415I12.2, COL1A1, ARMCX2, CELF3, NACAD, NENF, KCNMA1, LGR5, CHST8, FABP6, SMARCA1, KATNBL1, CEND1, CPE, NCKAP1, DOK4, TIMP2, VGF, TCEAL7, PHOX2B, GOLGA2P10, TAGLN, SCRT2
